glutaric acidemia I
Drosophila melanogaster, Alliance of Genome Resources disease annotations

An organic acidemia characterized by impaired lysine, hydroxylysine, and tryptophan metabolism, increased urinary excretion of glutaric acid, and accumulation of 3-hydroxyglutaric and glutaric acid, resulting in striatal injury and a severe dystonic dyskinetic movement disorder that has material basis in homozygous or compound heterozygous mutation in the GCDH gene on chromosome 19p13.

Identifier: DOID:0111254
Synonyms: GA1; GA I; glutaric academia type 1; glutaric acidemia 1; glutaric acidemia type 1; Glutaric Acidemia Type I
Parent terms: is a autosomal recessive disease; is a organic acidemia; is a Metabolic Brain Diseases; is a Glutaric Aciduria
Evidence codes: IEA electronic annotation

Associated genes (1):
- CG9547 (uncharacterized protein): implicated via orthology, IEA based on GCDH (Hsa), Gcdh (Mmu)
